nucleotide-excision repair
Nakaseomyces glabratus CBS 138, Gene Ontology annotations

A DNA repair process in which a small region of the strand surrounding the damage is removed from the DNA helix as an oligonucleotide. The small gap left in the DNA helix is filled in by the sequential action of DNA polymerase and DNA ligase. Nucleotide excision repair recognizes a wide range of substrates, including damage caused by UV irradiation (pyrimidine dimers and 6-4 photoproducts) and chemicals (intrastrand cross-links and bulky adducts).

Identifier: GO:0006289
Synonyms: NER; pyrimidine-dimer repair, DNA damage excision
Parent terms: is a DNA repair
Child terms with annotated genes: pyrimidine dimer repair by nucleotide-excision repair (1); transcription-coupled nucleotide-excision repair (1); nucleotide-excision repair involved in interstrand cross-link repair (5)
Aspect: biological process
Evidence codes: IEA electronic annotation

Genes annotated directly: acts upstream of or within, IEA (7):
CAGL0D06006g, CAGL0K07766g, CAGL0L08250g, CAGL0L11176g, CAGL0L10692g, CAGL0L01309g, CAGL0A03432g

Further genes annotated to more specific terms (5):
CAGL0F08327g, CAGL0H01243g, CAGL0I00880g, CAGL0J09526g, CAGL0K11836g
